Organism: Caenorhabditis elegans
Source: Alliance of Genome Resources curated wild-type expression

Genes expressed here (1):
- ina-1 (Integrin alpha ina-1): (L4.4 larva Ce, in situ reporter) PMID:32550338

Structure: ut2 anterior
ut2 of anterior gonad arm.
Identifier: WBbt:0008161
Parent terms: is a ut2
